GO term: triphosphoric monoester hydrolase activity
Species: Escherichia coli K-12
Database: Gene Ontology annotations
Description: Catalysis of the hydrolysis of a triphosphoester to give a triphosphate group and a free hydroxyl group.
Identifier: GO:0016793
Parent terms: is a phosphoric ester hydrolase activity
Child terms with annotated genes: dGTPase activity (1)
Aspect: molecular function
Evidence codes: IEA electronic annotation

Genes annotated directly (1):
- dgt (dGTP triphosphohydrolase): enables, IEA
